Organism: Homo sapiens
Source: Harmonizome dataset GO Biological Process Annotations 2015
Set type: biological process

Genes (73):
AAAS, AKT1, BRAF, DRD1, EDN1, EDNRA, FABP5, G6PC1, G6PC2, G6PC3, GCK, GCKR, GH1, HK1, HK2, HK3, HNF1A, INS, KLF15, M6PR, NUP107, NUP133, NUP153, NUP155, NUP160,
NUP188, NUP205, NUP210, NUP214, NUP35, NUP37, NUP42, NUP43, NUP50, NUP54, NUP58, NUP62, NUP85, NUP88, NUP93, NUP98, PLA2G1B, POM121, PPARD, PPBP, PRKAG3, RAB4B, RAE1, RANBP2, SEH1L,
SESN2, SLC2A1, SLC2A10, SLC2A12, SLC2A14, SLC2A2, SLC2A3, SLC2A4, SLC2A5, SLC2A6, SLC2A8, SLC2A9, SLC37A4, SLC5A1, SLC5A2, SORBS1, SORT1, STXBP3, STXBP4, TPR, TSC1, TSC2, YES1

Gene list: hexose transport
The directed movement of hexose into, out of or within a cell, or between cells, by means of some agent such as a transporter or pore. Hexoses are any aldoses with a chain of six carbon atoms in the molecule. (Gene Ontology, GO_0008645)
Link: http://amigo.geneontology.org/amigo/term/GO:0008645
